# positive regulation of integrin biosynthetic process

Organism: Rattus norvegicus
Source: Gene Ontology annotations
Aspect: biological process
Evidence codes: ISO sequence orthology; ISS sequence or structural similarity

Any process that activates or increases the frequency, rate or extent of the chemical reactions and pathways resulting in the formation of integrins.

Genes annotated directly (3):
- Ar (androgen receptor): involved in, ISO
- Nox1 (NADPH oxidase 1): involved in, ISO
- Tgfb2 (transforming growth factor, beta 2): acts upstream of, ISS; ISO

Identifier: GO:0045726
Synonyms: positive regulation of integrin anabolism; positive regulation of integrin biosynthesis; positive regulation of integrin formation; positive regulation of integrin synthesis; up regulation of integrin biosynthetic process; up-regulation of integrin biosynthetic process
Parent terms: is a positive regulation of macromolecule biosynthetic process; is a regulation of integrin biosynthetic process; is a positive regulation of cellular component organization
Regulates: positively regulates integrin biosynthetic process
